GO term: cell wall-bounded periplasmic space
Species: Candida dubliniensis CD36
Database: Gene Ontology annotations
Description: The region between the plasma membrane and the cell wall in organisms lacking an outer cell membrane such as yeast and Gram positive bacteria. The region is thinner than the equivalent in Gram negative bacteria.
Identifier: GO:0030287
Synonyms: cell wall bounded periplasmic space; cell wall-enclosed periplasmic space
Parent terms: is a periplasmic space
Aspect: cellular component
Evidence codes: IEA electronic annotation

Genes annotated directly (2):
- PHO113 (acid phosphatase): located in, IEA
- PHO114 (Pho114p): located in, IEA
